# Abnormal Photoreceptor Outer Segment Morphology MP:0003729

Organism: Mus musculus
Source: Enrichr library MGI Mammalian Phenotype Level 4 2024
Set type: genes associated with a phenotype
Resource: http://www.informatics.jax.org/

Genes (54):
Abca4, Abcb5, Agpat3, Agtpbp1, Alcam, Arl2bp, Atf6, Bbs1, Bbs10, Bbs4, Cc2d2a, Ccdc66, Cep78, Cfap418, Chm, Clcn2, Crx, Cyp4v3, Rho, Elovl4, Fam161a, Fscn2, Gnat2, Guca1a, Hsp90aa1,
Ift56, Lca5, Nrl, Lmo7, Lztfl1, Mertk, Mfrp, Pde6b, Pfdn5, Prcd, Prkcq, Prph2, Ptpn6, Rbp1, Rbp3, Reep6, Rorb, Rp1, Rp1l1, Rpe65, Rpgr, Rpgrip1, Rs1, Rtbdn, Sema4a,
Slc24a1, Tub, Tulp1, Uchl3
